GO term: negative regulation of cell-matrix adhesion
Species: Gallus gallus
Database: Gene Ontology annotations
Description: Any process that stops, prevents, or reduces the rate or extent of cell adhesion to the extracellular matrix.
Identifier: GO:0001953
Synonyms: down regulation of cell-matrix adhesion; down-regulation of cell-matrix adhesion; downregulation of cell-matrix adhesion
Parent terms: is a regulation of cell-matrix adhesion; is a negative regulation of cell-substrate adhesion
Regulates: negatively regulates cell-matrix adhesion
Child terms with annotated genes: negative regulation of focal adhesion assembly (13)
Aspect: biological process
Evidence codes: IBA biological aspect of ancestor; IEA electronic annotation; ISS sequence or structural similarity

Genes annotated directly (2):
- BCL6 (BCL6 transcription repressor): involved in, ISS PMID:15860730
- NEXMIF (neurite extension and migration factor): involved in, IBA

Genes annotated directly: involved in, IEA (8):
- MYOC (myocilin)
- SEMA3E (semaphorin 3E)
- ACER2 (alkaline ceramidase 2)
- CASK (calcium/calmodulin dependent serine protein kinase)
- JAG1 (jagged canonical Notch ligand 1)
- AJAP1 (adherens junctions associated protein 1)
- THBS1 (thrombospondin 1)
- GDPD2 (glycerophosphodiester phosphodiesterase domain containing 2)

Further genes annotated to more specific terms (13):
- ARHGAP6 (Rho GTPase activating protein 6)
- CAPN2 (calpain 2)
- CUL5 (cullin 5)
- DLC1 (DLC1 Rho GTPase activating protein)
- DMTN (dematin actin binding protein)
- DUSP22 (dual specificity phosphatase 22)
- FAM107A (family with sequence similarity 107 member A)
- ITGB1BP1 (integrin subunit beta 1 binding protein 1)
- MMP2 (matrix metallopeptidase 2)
- PHLDB2 (pleckstrin homology like domain family B member 2)
- PTEN (phosphatase and tensin homolog)
- RCC2 (regulator of chromosome condensation 2)
- RNF7 (ring finger protein 7)
